Organism: Homo sapiens
Source: Enrichr library PFOCR Pathways 2023
Set type: genes read from a pathway figure of a published paper
Resource: https://pfocr.wikipathways.org/

Genes (19):
- ACE (angiotensin I converting enzyme)
- BAX (BCL2 associated X, apoptosis regulator)
- CAV1 (caveolin 1)
- CCR7 (C-C motif chemokine receptor 7)
- CDH1 (cadherin 1)
- CDH2 (cadherin 2)
- CDK1 (cyclin dependent kinase 1)
- CS (citrate synthase)
- CXCL1 (C-X-C motif chemokine ligand 1)
- CXCL10 (C-X-C motif chemokine ligand 10)
- CXCL2 (C-X-C motif chemokine ligand 2)
- CXCR3 (C-X-C motif chemokine receptor 3)
- EGFR (epidermal growth factor receptor)
- FGF2 (fibroblast growth factor 2)
- ICAM1 (intercellular adhesion molecule 1)
- MMP9 (matrix metallopeptidase 9)
- RPE (ribulose-5-phosphate-3-epimerase)
- STAT3 (signal transducer and activator of transcription 3)
- VCAM1 (vascular cell adhesion molecule 1)

Gene set: PMC8065873 F5
Study: PMC8065873
